Organism: Rattus norvegicus
Source: Alliance of Genome Resources disease annotations
Evidence codes: IEA electronic annotation

Associated genes (1):
- Atp8b1 (ATPase phospholipid transporting 8B1): implicated via orthology, IEA based on ATP8B1 (Hsa)

Disease: benign recurrent intrahepatic cholestasis 1
A benign recurrent intrahepatic cholestasis characterized by typically autosomal recessive inheritance that has material basis in mutation in the ATP8B1 gene on chromosome 18q.
Identifier: DOID:0070231
Synonyms: BENIGN RECURRENT INTRAHEPATIC CHOLESTASIS TYPE 1; BRIC1; BRIC type 1; Summerskill syndrome
Parent terms: is a autosomal recessive disease; is a benign recurrent intrahepatic cholestasis
